Organism: Mus musculus
Source: miEAA, miRTarBase mature

microRNAs (11):
mmu-miR-126a-5p, mmu-miR-1b-5p, mmu-miR-329-3p, mmu-miR-362-3p, mmu-miR-466b-3p, mmu-miR-466c-3p, mmu-miR-466f-3p, mmu-miR-466i-3p, mmu-miR-466m-3p, mmu-miR-466o-3p, mmu-miR-466p-3p

microRNA set: Zscan4c
